# COPI coating of Golgi vesicle

Organism: Dictyostelium discoideum
Source: Gene Ontology annotations
Aspect: biological process
Evidence codes: IBA biological aspect of ancestor

The addition of COPI proteins and adaptor proteins to Golgi membranes during the formation of transport vesicles, forming a vesicle coat.

Genes annotated directly (2):
- DDB_G0292148 (Arf GTPase activating protein): involved in, IBA
- DDB_G0281627 (Arf GTPase activating protein): involved in, IBA

Identifier: GO:0048205
Synonyms: COPI coating of Golgi-derived vesicle
Parent terms: is a Golgi transport vesicle coating; part of COPI-coated vesicle budding
